Pancreatic Intraductal Papillary Mucinous Neoplasm
Homo sapiens, Harmonizome dataset DisGeNET Gene-Disease Associations

Link: https://www.disgenet.org/browser/0/1/0/C2987191
Set type: disease
Association: gene-disease associations curated from genetic association studies
Measurement: genetic association by data aggregation from genome-wide association and other genetic association studies

Genes (80):
MEPE, APC, SCT, SLC2A1, LILRB1, TP53, CDKN1B, BRCA2, LMO4, STK11, PIK3CB, CDH1, CTNNB1, HHLA2, BRCA1, DMBT1, BRAF, POSTN, MSX2, MME, SMAD1, CDKN2A, S100A4, EGFR, KCNK16,
LEP, PSG2, BMI1, SMUG1, DUSP6, MUC6, PIK3CA, MUC5AC, MSI1, EZH2, SMAD4, MUC13, PTEN, ACVR1B, MUC1, SMARCA4, SPP1, CEACAM7, GNAS, CLDN4, RNF43, WWOX, RET, ERBB2, FAP,
SMARCA1, TGM2, IL1B, SFRP1, AIP, MSH2, NOTCH4, ALB, CEACAM3, REG4, CEACAM5, MRTFA, VIM, PTF1A, DCC, S100A2, PIK3CG, ZEB1, MUC4, MUC2, PIK3CD, KRAS, AKT1, EPCAM, CDX2,
PDX1, MIA, FUT8, MLH1, AGR2
